microRNA set: GO0086005 regulation of ventricular cardiac muscle cell action potential
Species: Mus musculus
Database: miEAA, miRWalk GO mature

microRNAs (11):
mmu-miR-149-5p mmu-miR-15a-5p mmu-miR-17-5p mmu-miR-223-3p mmu-miR-26a-5p mmu-miR-301b-3p mmu-miR-324-3p mmu-miR-34b-5p mmu-miR-425-5p mmu-miR-541-5p mmu-miR-9-5p
